LINC01187
Homo sapiens, Enrichr library lncHUB lncRNA Co-Expression

Set type: genes whose expression correlates most with the named gene across public RNA-seq samples
Resource: https://amp.pharm.mssm.edu/lnchub/

Genes (100):
- ACAT1 (acetyl-CoA acetyltransferase 1)
- ACSS3 (acyl-CoA synthetase short chain family member 3)
- AMPD3 (adenosine monophosphate deaminase 3)
- ARL6 (ARF like GTPase 6)
- ATP10D (ATPase phospholipid transporting 10D (putative))
- ATP6AP2 (ATPase H+ transporting accessory protein 2)
- ATP6V0A4 (ATPase H+ transporting V0 subunit a4)
- ATP6V0D2 (ATPase H+ transporting V0 subunit d2)
- ATP6V1A (ATPase H+ transporting V1 subunit A)
- ATP6V1B1 (ATPase H+ transporting V1 subunit B1)
- ATP6V1D (ATPase H+ transporting V1 subunit D)
- ATP6V1G3 (ATPase H+ transporting V1 subunit G3)
- AVPR1A (arginine vasopressin receptor 1A)
- BSND (barttin CLCNK type accessory subunit beta)
- CA12 (carbonic anhydrase 12)
- CLCNKB (chloride voltage-gated channel Kb)
- CLDN8 (claudin 8)
- CLNK (cytokine dependent hematopoietic cell linker)
- CNTNAP5 (contactin associated protein family member 5)
- CR1L (complement C3b/C4b receptor 1 like)
- DEFB1 (defensin beta 1)
- DMRT2 (doublesex and mab-3 related transcription factor 2)
- DUSP15 (dual specificity phosphatase 15)
- ERP27 (endoplasmic reticulum protein 27)
- FAM24B (family with sequence similarity 24 member B)
- FGF9 (fibroblast growth factor 9)
- FOXI1 (forkhead box I1)
- FOXI2 (forkhead box I2)
- GABARAPL1 (GABA type A receptor associated protein like 1)
- GALNT17 (polypeptide N-acetylgalactosaminyltransferase 17)
- GCOM1 (GCOM1, MYZAP-POLR2M combined locus)
- GPAT3 (glycerol-3-phosphate acyltransferase 3)
- GPRC6A (G protein-coupled receptor class C group 6 member A)
- HEPACAM2 (HEPACAM family member 2)
- HSD11B2 (hydroxysteroid 11-beta dehydrogenase 2)
- INSYN1 (inhibitory synaptic factor 1)
- KATNAL2 (katanin catalytic subunit A1 like 2)
- KIF13B (kinesin family member 13B)
- KIF21A (kinesin family member 21A)
- KLHL3 (kelch like family member 3)
- KLK15 (kallikrein related peptidase 15)
- KRTAP5-3 (keratin associated protein 5-3)
- KRTAP5-7 (keratin associated protein 5-7)
- KRTAP5-8 (keratin associated protein 5-8)
- LAMB4 (laminin subunit beta 4)
- LIN7A (lin-7 cell polarity scaffold A)
- LOC107983987 (small integral membrane protein 34B)
- LRRC14B (leucine rich repeat containing 14B)
- MOB1B (MOB kinase activator 1B)
- MUC20 (mucin 20, cell surface associated)
- MYO1H (myosin IH)
- MYRIP (myosin VIIA and Rab interacting protein)
- MYZAP (myocardial zonula adherens protein)
- NKX6-1 (NK6 homeobox 1)
- NNT (nicotinamide nucleotide transhydrogenase)
- NR3C2 (nuclear receptor subfamily 3 group C member 2)
- NRG2 (neuregulin 2)
- NSUN7 (NOP2/Sun RNA methyltransferase family member 7)
- ODAD3 (outer dynein arm docking complex subunit 3)
- OGDHL (oxoglutarate dehydrogenase L)
- OR1L8 (olfactory receptor family 1 subfamily L member 8)
- OXCT1 (3-oxoacid CoA-transferase 1)
- PACRG (parkin coregulated)
- PDE1C (phosphodiesterase 1C)
- PLA2G4F (phospholipase A2 group IVF)
- PLCG2 (phospholipase C gamma 2)
- PLCL2 (phospholipase C like 2)
- PLEKHB2 (pleckstrin homology domain containing B2)
- PPARGC1A (PPARG coactivator 1 alpha)
- PRKAG2 (protein kinase AMP-activated non-catalytic subunit gamma 2)
- PVALB (parvalbumin)
- PXK (PX domain containing serine/threonine kinase like)
- RAB40B (RAB40B, member RAS oncogene family)
- RCAN2 (regulator of calcineurin 2)
- RNF152 (ring finger protein 152)
- RTP2 (receptor transporter protein 2)
- SCIN (scinderin)
- SLC16A7 (solute carrier family 16 member 7)
- SLC43A2 (solute carrier family 43 member 2)
- SLC4A1 (solute carrier family 4 member 1 (Diego blood group))
- SLC4A9 (solute carrier family 4 member 9)
- SMIM34 (small integral membrane protein 34)
- SMIM5 (small integral membrane protein 5)
- STAP1 (signal transducing adaptor family member 1)
- SYT10 (synaptotagmin 10)
- SYT17 (synaptotagmin 17)
- TANGO2 (transport and golgi organization 2 homolog)
- TBC1D1 (TBC1 domain family member 1)
- TBC1D14 (TBC1 domain family member 14)
- TFCP2L1 (transcription factor CP2 like 1)
- THSD7A (thrombospondin type 1 domain containing 7A)
- TIMD4 (T cell immunoglobulin and mucin domain containing 4)
- TMEM116 (transmembrane protein 116)
- TMEM213 (transmembrane protein 213)
- TMEM255A (transmembrane protein 255A)
- TMEM38A (transmembrane protein 38A)
- TMEM61 (transmembrane protein 61)
- TRIM50 (tripartite motif containing 50)
- TSPAN5 (tetraspanin 5)
- ZDHHC23 (zDHHC palmitoyltransferase 23)
